Gene list: glycosphingolipid biosynthesis globoseries
Species: Homo sapiens
Database: Harmonizome dataset KEGG Pathways
Set type: pathway
Association: protein-pathway associations from curated pathways
Measurement: association by literature curation

Genes (14):
ST8SIA1, ST3GAL2, B3GALT5, FUT2, HEXB, NAGA, HEXA, GBGT1, ST3GAL1, GLA, B3GALNT1, FUT1, A4GALT, FUT9
